Organism: Mus musculus
Source: Mouse Genome Informatics, Mammalian Phenotype annotations of single-gene genotypes

Genes whose perturbation gives this phenotype (12):
- Bmpr1b (bone morphogenetic protein receptor, type 1B): Bmpr1b<tm1Kml>/Bmpr1b<tm1Kml> PMID:10631182
- Chuk (conserved helix-loop-helix ubiquitous kinase): Chuk<tm1Mka>/Chuk<tm1Mka> PMID:10195896
- Cilk1 (ciliogenesis associated kinase 1): Cilk1<tm1.1Zfu>/Cilk1<tm1.1Zfu> PMID:29098359
- Col10a1 (collagen, type X, alpha 1): Col10a1<tm2.1Rpbh>/Col10a1<+> PMID:30010889; Col10a1<tm2.1Rpbh>/Col10a1<tm2.1Rpbh> PMID:30010889
- Fgfr3 (fibroblast growth factor receptor 3): Fgfr3<tm1.1Iwa>/Fgfr3<+> PMID:11406607; Fgfr3<tm4.1Cxd>/Fgfr3<+> PMID:10861287; Fgfr3<tm5.1Cxd>/Fgfr3<+> PMID:11181569; 1 more
- Fosl2 (fos-like antigen 2): Fosl2<tm1Wag>/Fosl2<tm1Wag> PMID:15509771
- Ihh (Indian hedgehog): Ihh<tm1Amc>/Ihh<tm1Amc> PMID:10465785
- Itih5 (inter-alpha-trypsin inhibitor, heavy chain 5): Itih5<tm1Jmba>/Itih5<tm1Jmba> PMID:25809190
- Scube2 (signal peptide, CUB domain, EGF-like 2): Scube2<tm1.1Rbya>/Scube2<tm1.1Rbya> PMID:25639508
- Shh (sonic hedgehog signaling molecule): Shh<Dsh>/Shh<+> PMID:15841179
- Slc39a14 (solute carrier family 39 (zinc transporter), member 14): Slc39a14<tm1Thir>/Slc39a14<tm1Thir> PMID:21445361
- Tnfsf11 (tumor necrosis factor (ligand) superfamily, member 11): Tnfsf11<tm1Ywc>/Tnfsf11<tm1Ywc> PMID:10984520

Further genes annotated to more specific terms (12):
- Pkdcc (protein kinase domain containing, cytoplasmic)
- Asap1 (ArfGAP with SH3 domain, ankyrin repeat and PH domain1)
- Adamts17 (ADAM metallopeptidase with thrombospondin type 1 motif 17)
- Egfr (epidermal growth factor receptor)
- Evc (EvC ciliary complex subunit 1)
- Cyp26b1 (cytochrome P450, family 26, subfamily b, polypeptide 1)
- Kdm6b (KDM1 lysine (K)-specific demethylase 6B)
- Ror2 (receptor tyrosine kinase-like orphan receptor 2)
- Pth1r (parathyroid hormone 1 receptor)
- Disp1 (dispatched RND transporter family member 1)
- Chsy1 (chondroitin sulfate synthase 1)
- Pbx1 (pre B cell leukemia homeobox 1)

Phenotype: abnormal chondrocyte differentiation
any anomaly in the process in which a chondroblast acquires specialized structural and/or functional features of a chondrocyte
Identifier: MP:0014105
Synonyms: abnormal cartilage cell differentiation; abnormal chondrocyte cell differentiation
Parent terms: is a abnormal chondrocyte morphology; is a abnormal skeleton development
Child terms with annotated genes: delayed chondrocyte differentiation (7); premature chondrocyte differentiation (5)
